mitral valve prolapse
Mus musculus, Alliance of Genome Resources disease annotations

A mitral valve disease where one or both of the cusps of the mitral valve bulge or collapse backward in the left atrium during systole.

Identifier: DOID:988
Synonyms: Barlow's syndrome; Barlow syndrome; click murmur syndrome; click-murmur syndromes; floppy mitral valve; floppy mitral valves
Parent terms: is a mitral valve disease; is a Heart Valve Prolapse
Child terms with annotated genes: X-linked cardiac valvular dysplasia (1); Frank-Ter Haar syndrome (1)
Evidence codes: IEA electronic annotation; TAS traceable author statement

Associated genes (25):
- H2-D1 (histocompatibility 2, D region locus 1): implicated via orthology, IEA based on HLA-B (Hsa)
- H2-Q8 (histocompatibility 2, Q region locus 8): implicated via orthology, IEA based on HLA-B (Hsa)
- H2-Q10 (histocompatibility 2, Q region locus 10): implicated via orthology, IEA based on HLA-B (Hsa)
- Dzip1 (DAZ interacting protein 1): implicated, TAS (Dzip1<tm1Sasl>) PMID:31118289; TAS (Dzip1<em1Sasl>) PMID:31118289 | implicated via orthology, IEA based on DZIP1 (Hsa)
- Fbn1 (fibrillin 1): implicated via orthology, IEA based on FBN1 (Hsa)
- Ace (angiotensin I converting enzyme): implicated via orthology, IEA based on ACE (Hsa)
- H2-M10.4 (histocompatibility 2, M region locus 10.4): implicated via orthology, IEA based on HLA-B (Hsa)
- H2-Q6 (histocompatibility 2, Q region locus 6): implicated via orthology, IEA based on HLA-B (Hsa)
- H2-Q1 (histocompatibility 2, Q region locus 1): implicated via orthology, IEA based on HLA-B (Hsa)
- H2-Q7 (histocompatibility 2, Q region locus 7): implicated via orthology, IEA based on HLA-B (Hsa)
- H2-M10.1 (histocompatibility 2, M region locus 10.1): implicated via orthology, IEA based on HLA-B (Hsa)
- H2-M2 (histocompatibility 2, M region locus 2): implicated via orthology, IEA based on HLA-B (Hsa)
- H2-Q4 (histocompatibility 2, Q region locus 4): implicated via orthology, IEA based on HLA-B (Hsa)
- Tshr (thyroid stimulating hormone receptor): implicated via orthology, IEA based on TSHR (Hsa)
- Des (desmin): marker via orthology, IEA based on DES (Hsa)
- H2-T23 (histocompatibility 2, T region locus 23): implicated via orthology, IEA based on HLA-B (Hsa)
- Dchs1 (dachsous cadherin related 1): implicated via orthology, IEA based on DCHS1 (Hsa) | implicated, TAS (Dchs1<tm1.2Irv>) PMID:26258302
- Flna (filamin, alpha): implicated via orthology, IEA based on FLNA (Hsa)
- H2-K1 (histocompatibility 2, K1, K region): implicated via orthology, IEA based on HLA-B (Hsa)
- H2-Q2 (histocompatibility 2, Q region locus 2): implicated via orthology, IEA based on HLA-B (Hsa)
- Plau (plasminogen activator, urokinase): implicated via orthology, IEA based on PLAU (Hsa)
- H2-L (histocompatibility 2, D region locus L): implicated via orthology, IEA based on HLA-B (Hsa)
- H2-M10.2 (histocompatibility 2, M region locus 10.2): implicated via orthology, IEA based on HLA-B (Hsa)
- Agt (angiotensinogen): implicated via orthology, IEA based on AGT (Hsa)
- H2-M3 (histocompatibility 2, M region locus 3): implicated via orthology, IEA based on HLA-B (Hsa)

Further genes annotated to more specific terms (1):
Sh3pxd2b
